Curated Gene Ontology annotations of one organism
Evidence codes: ISS sequence or structural similarity

DNA binding, bending (molecular function, GO:0008301)
- N325_06782 (High mobility group protein B3): enables, ISS
- N325_11473 (High mobility group protein B2): enables, ISS

DNA-binding transcription factor binding (molecular function, GO:0140297)
- N325_07793 (Eukaryotic translation initiation factor 4E): enables, ISS
- N325_00694 (c-SKI SMAD4-binding domain-containing protein): enables, ISS

calcium ion binding (molecular function, GO:0005509)
- N325_00648 (Troponin C, slow skeletal and cardiac muscles): enables, ISS

carbon monoxide binding (molecular function, GO:0070025)
- N325_01161 (superoxide dismutase): enables, ISS

enzyme binding (molecular function, GO:0019899)
- N325_07793: enables, ISS

eukaryotic initiation factor 4G binding (molecular function, GO:0031370)
- N325_07793: enables, ISS

four-way junction DNA binding (molecular function, GO:0000400)
- N325_06782: enables, ISS
- N325_11473: enables, ISS

oxygen binding (molecular function, GO:0019825)
- N325_01161: enables, ISS

protein domain specific binding (molecular function, GO:0019904)
- N325_00694: enables, ISS

protein homodimerization activity (molecular function, GO:0042803)
- N325_00694: enables, ISS

sequence-specific DNA binding (molecular function, GO:0043565)
- N325_00694: enables, ISS

transcription corepressor activity (molecular function, GO:0003714)
- N325_06798 (Histone deacetylase 3): enables, ISS

DNA geometric change (biological process, GO:0032392)
- N325_06782: involved in, ISS
- N325_11473: involved in, ISS

mRNA stabilization (biological process, GO:0048255)
- N325_05573 (Glucagon / GIP / secretin / VIP family domain-containing protein): involved in, ISS

mesenchyme migration (biological process, GO:0090131)
- N325_11165 (Actin, aortic smooth muscle): involved in, ISS

muscle cell proliferation (biological process, GO:0033002)
- N325_09561 (Growth/differentiation factor 8): involved in, ISS

negative regulation of DNA-templated transcription (biological process, GO:0045892)
- N325_00694: involved in, ISS

negative regulation of insulin secretion (biological process, GO:0046676)
- N325_06731 (Insulin-like domain-containing protein): involved in, ISS

negative regulation of myoblast proliferation (biological process, GO:2000818)
- N325_09561: involved in, ISS

negative regulation of satellite cell differentiation (biological process, GO:1902725)
- N325_09561: involved in, ISS

negative regulation of skeletal muscle satellite cell proliferation (biological process, GO:1902723)
- N325_09561: involved in, ISS

positive regulation of gene expression (biological process, GO:0010628)
- N325_11165: involved in, ISS (has input UniProtKB:E1C3A6)

positive regulation of peptide hormone secretion (biological process, GO:0090277)
- N325_06731: involved in, ISS

positive regulation of protein catabolic process (biological process, GO:0045732)
- N325_06731: involved in, ISS

prolactin secretion (biological process, GO:0070459)
- N325_05573: involved in, ISS

response to heat (biological process, GO:0009408)
- N325_01920 (Glucocorticoid receptor): involved in, ISS

response to insulin-like growth factor stimulus (biological process, GO:1990418)
- N325_06731: involved in, ISS

axon (cellular component, GO:0030424)
- N325_11446 (Neuronal acetylcholine receptor subunit alpha-7): located in, ISS (part of midbrain; part of diencephalic nucleus; part of neuropil)

cell body (cellular component, GO:0044297)
- N325_11165: located in, ISS (part of mesenchymal stem cell)

cytoplasm (cellular component, GO:0005737)
- N325_01920: located in, ISS
- N325_11165: located in, ISS (part of mesenchymal stem cell)
- N325_07793: located in, ISS
- N325_11446: located in, ISS (part of midbrain; part of diencephalic nucleus; part of neuropil)
- N325_01161: located in, ISS (part of pigmented layer of retina; part of outer plexiform layer of retina; part of retinal ganglion cell; part of camera-type eye photoreceptor cell)

cytoskeleton (cellular component, GO:0005856)
- N325_09826 (Actin, cytoplasmic 1): located in, ISS

dendrite (cellular component, GO:0030425)
- N325_11446: located in, ISS (part of midbrain; part of diencephalic nucleus; part of neuropil)

dense body (cellular component, GO:0097433)
- N325_09826: located in, ISS

extracellular region (cellular component, GO:0005576)
- N325_09561: located in, ISS
- N325_07702 (Thyroglobulin type-1 domain-containing protein): located in, ISS

filopodium (cellular component, GO:0030175)
- N325_11165: located in, ISS (part of mesenchymal stem cell)

focal adhesion (cellular component, GO:0005925)
- N325_09826: located in, ISS

lamellipodium (cellular component, GO:0030027)
- N325_11165: located in, ISS (part of mesenchymal stem cell)

mitochondrial inner membrane (cellular component, GO:0005743)
- MT-CYB (Cytochrome b): located in, ISS

nucleus (cellular component, GO:0005634)
- N325_01920: located in, ISS
- N325_00694: located in, ISS

perikaryon (cellular component, GO:0043204)
- N325_11446: located in, ISS (part of midbrain; part of diencephalic nucleus; part of neuropil)

perinuclear region of cytoplasm (cellular component, GO:0048471)
- N325_07793: located in, ISS

plasma membrane (cellular component, GO:0005886)
- N325_09826: located in, ISS

transcription regulator complex (cellular component, GO:0005667)
- N325_00694: part of, ISS

Organism: Colius striatus
